branchiomotor neuron axon guidance
Canis lupus familiaris, Gene Ontology annotations

The process in which a branchiomotor neuron growth cone is directed to a specific target site. Branchiomotor neurons are located in the hindbrain and innervate branchial arch-derived muscles that control jaw movements, facial expression, the larynx, and the pharynx.

Identifier: GO:0021785
Synonyms: BMN axon guidance; branchial motor axon guidance; special visceral motor neuron axon guidance
Parent terms: is a motor neuron axon guidance
Aspect: biological process
Evidence codes: IEA electronic annotation

Genes annotated directly (3):
- PLXNA3 (plexin A3): involved in, IEA
- PLXNA4 (plexin A4): involved in, IEA
- SEMA3F (semaphorin 3F): involved in, IEA
